# ATP6V1G2-DDX39B

Organism: Homo sapiens
Source: miEAA, miRTarBase mature

microRNAs (1):
hsa-miR-93-5p
